Cell type: Cortical stromal cell, Fetal kidney
Species: Homo sapiens
Database: CellMarker 2.0
Papers: Single-cell transcriptomics reveals gene expression dynamics of human fetal kidney development. PLoS biology 2019 (PMID 30789893)
Tissue: Fetal kidney
Condition: normal

Marker genes (4):
- COL3A1 (collagen type III alpha 1 chain): experiment (PMID 30789893)
- SERPINE2 (serpin family E member 2): experiment (PMID 30789893)
- DCN (decorin): experiment (PMID 30789893)
- DES (desmin): experiment (PMID 30789893)
